Organism: Homo sapiens
Source: Human Phenotype Ontology gene annotations

Genes with this phenotype in their diseases (6):
- CTNNB1 (catenin beta 1): Familial exudative vitreoretinopathy (ORPHA:891, occasional)
- LRP5 (LDL receptor related protein 5): Familial exudative vitreoretinopathy (ORPHA:891, occasional)
- ZNF408 (zinc finger protein 408): Familial exudative vitreoretinopathy (ORPHA:891, occasional)
- TSPAN12 (tetraspanin 12): Familial exudative vitreoretinopathy (ORPHA:891, occasional)
- NDP (norrin cystine knot growth factor NDP): Familial exudative vitreoretinopathy (ORPHA:891, occasional)
- FZD4 (frizzled class receptor 4): Familial exudative vitreoretinopathy (ORPHA:891, occasional)

Phenotype: Macular telangiectasia
Localized irregular dilatation of small tortuous intraretinal blood vessels in the macular area.
Identifier: HP:0030503
Synonyms: Juxtafoveal telangiectasia; Parafoveal telangiectasia
Parent terms: is a Retinal telangiectasia; is a Abnormal macular vasculature morphology
